PE(22:6(4Z,7Z,10Z,13Z,16Z,19Z)/20:4(8Z,11Z,14Z,17Z))
Homo sapiens, Harmonizome dataset HMDB Metabolites of Enzymes

Link: http://www.hmdb.ca/metabolites/HMDB09697
Set type: metabolite
Association: protein-metabolite associations by manual literature curation
Measurement: association by literature curation

Genes (42):
PLSCR5 ATP9A PLA2G10 ATP10A ATP11A PLD2 PLA2G2E ATP11C ATP10D ATP8B4 PLD1 ATP11B ATP8B1 PLA2G12B PLSCR1 PLA2G6 SELENOI PLA2G1B PEBP4 PLSCR4 ATP8A1 PLSCR3 PISD PLSCR2 ATP8A2
ATP10B ATP8B2 NAPEPLD PEBP1 PLA2G2F PLD4 PLD3 PLA2G4A CEPT1 PLTP PEMT PLA2G4B ATP8B3 PLA2G5 PLA2G2D ABHD4 PLA2G3
